Set: Apoptotic body
Species: Homo sapiens
Database: Enrichr library Jensen COMPARTMENTS
Set type: proteins located in a subcellular compartment
Resource: http://compartments.jensenlab.org/

Genes (192):
AFP, AHSG, AKT1, ALOX12, ANXA5, APAF1, APOH, ASGR1, ATG5, ATG7, AWAT2, BAX, BCAR4, BCL2L1, BCL2L2, BCL2L2-PABPN1, BECN1, BIRC3, CAAP1, CASP1, CASP2, CASP3, CASP4, CASP6, CASP7,
CASP8, CASP9, CAT, CCNB1, CCND1, CD19, CD4, CD40LG, CD5, CD68, CD86, CD8A, CD9, CDC25C, CDK2, CDKN1A, CDKN1B, CEACAM5, CIAO1, CLU, CR2, CSF2, CTNNB1, CTSB, CXCL13,
CXCL8, CYCS, DDIT3, DDX41, DFFA, DFFB, DIABLO, DLAT, DNAJC28, DNTT, EDA, EDARADD, EGF, EGFR, ERH, FAS, FASLG, FOS, GAST, GDF15, GSDMD, GSTP1, GZMB, H2BC10, H2BC4,
H2BC6, H2BC7, H2BC8, H3BPX4, HAVCR2, HMGB1, HNF1B, HRAS, HSA-MIR-126-3P, HSA-MIR-191-5P, HSA-MIR-197-3P, HSA-MIR-199A-3P, HSA-MIR-20B-5P, HSA-MIR-223-3P, HSA-MIR-28-3P, HSA-MIR-376C-3P, HSA-MIR-885-5P, HSPA4, HSPA5, IER3IP1, IFT43, IFT70B, IGF1, IL10, IL11,
IL1B, IL2, IL4, IL6, INPP4A, ITGAM, ITGAV, JMJD6, JUN, KIFBP, KRT20, KRTAP5-4, LAMP1, LCN9, LITAF, LRR1, LYAR, MAGEA2, MAGEA2B, MAGEA3, MAPK1, MAPK8, MCL1, MERTK, MFGE8,
MGP, MIR320A, MIR7-3HG, MYC, MYG1, NCAM1, NIT1, NUMA1, OLR1, ONECUT3, OTP, OTULINL, PARP1, PF4V1, PGM1, POLM, PTGS2, PTPRC, REL, RNPEP, RO60, ROCK1, RPS29, S100A8, SARAF,
SGCB, SIGLEC1, SIGLEC5, SLC25A38, SNRPE, SPATA31A7, SPICE1, SPTAN1, SSB, ST6GAL2, STAT3, STYK1, TAOK1, TAOK2, TCEAL1, TECR, TGFB1, TGM2, TGM3, TGM4, TGM5, THOC7, TIA1, TLR3, TM9SF4,
TMEM123, TMEM132D, TMEM187, TMEM59L, TNF, TNFRSF10B, TNFRSF1A, TNFRSF1B, TOP1, TP53, TRIM21, TRT-CGT2, TSG101, TSSK4, VEGFA, XIAP, ZC3HC1
